Tembusu virus: curated Gene Ontology annotations
Source: UniProt-GOA
Evidence codes: ISS sequence or structural similarity

ATP hydrolysis activity (molecular function, GO:0016887)
- G1CRV4 (Genome polyprotein): enables, ISS

extracellular region (cellular component, GO:0005576)
- G1CRV4: located in, ISS

host cell cytoplasm (cellular component, GO:0030430)
- G1CRV4: located in, ISS

host cell endoplasmic reticulum membrane (cellular component, GO:0044167)
- G1CRV4: located in, ISS

host cell nucleus (cellular component, GO:0042025)
- G1CRV4: located in, ISS

virion membrane (cellular component, GO:0055036)
- G1CRV4: located in, ISS
